Organism: Homo sapiens
Source: DisGeNET, all sources
Class: Finding

Score 0.3 or more (5):
- MS4A1 (membrane spanning 4-domains A1)
- CR2 (complement C3d receptor 2)
- IL6R (interleukin 6 receptor)
- IL6ST (interleukin 6 cytokine family signal transducer)
- RELB (RELB proto-oncogene, NF-kB subunit)

Score 0.1 to 0.3 (122):
AKT1 XIAP BRAF C1QA C1QB C1QC C5 CACNA1C CAV1 CDC42 LYST CSF3R CTNNB1 CD55 DHCR7 ERCC2 EXTL3 FLNA FOS GRIA3 HBB HELLS HLA-DQB1 HLA-DRB1 IRF8
IFNG INSR ITK IVD LIG4 MANBA MC2R MYD88 NPHS1 PEPD PLCG2 PPARG PRF1 PRKCD PRPS1 PSMB4 PSMB9 PTEN RAP1A RAP1B RPL10 SGSH SKIC2 SLC2A1 SMARCB1
SMARCE1 SON SRP54 STAT1 STIM1 TBX1 TERC TERT TF TRIO SLC35A2 KDM6A WIPF1 RNF113A KMT2D DGCR6 ESS2 NAA10 ARID1A EOMES OFD1 IKBKG CDK13 FADD BCL10
COG1 CRIPT SKIC3 GINS1 ZBTB24 DGCR2 ARPC1B DEAF1 AGPAT2 SPINK5 VPS45 MED13L ADNP SIN3A BSCL2 LAT DISC1 TRAC SEC61A1 SMARCAL1 SBDS POMP DGCR8 QRICH1 NSUN2
PHIP TYW1 PRDM12 SLC39A8 EFL1 ALG13 ITCH CDCA7 CARD11 LMNB2 ORAI1 SERAC1 UBE3B MGME1 SLC46A1 ANTXR2 UROC1 DNAJC21 IRAK1BP1 AFG2A CAVIN1 NHLRC2

Disease: Recurrent infections
UMLS: C0239998
